Organism: Homo sapiens
Source: DisGeNET, curated associations
Class: Disease or Syndrome

Associated genes (4):
- SMOC2 (SPARC related modular calcium binding 2): score 0.51; CTD, GENOMICS_ENGLAND; 1 papers
- DSPP (dentin sialophosphoprotein): score 0.31; ORPHANET; 0 papers
- VPS4B (vacuolar protein sorting 4 homolog B): score 0.31; ORPHANET; 1 papers
- SSUH2 (ssu-2 homolog): score 0.31; ORPHANET; 1 papers

Disease: Dentin dysplasia, type 1
UMLS: C0399379
